GPR50 (Homo sapiens): relations recorded in MSigDB transcription factor motif sets

GPR50 has its expression controlled by BPTF; RUNX1; SP1.